Priestia megaterium DSM 319: curated Gene Ontology annotations
Source: UniProt-GOA
Evidence codes: ISS sequence or structural similarity

bacterial microcompartment (cellular component, GO:0031469)
- pduL (Phosphate propanoyltransferase): located in, ISS

cytoplasm (cellular component, GO:0005737)
- rbgA (Ribosome biogenesis GTPase A): located in, ISS

NAD binding (molecular function, GO:0051287)
- gap (Glyceraldehyde-3-phosphate dehydrogenase): enables, ISS

glyceraldehyde-3-phosphate dehydrogenase (NAD+) (phosphorylating) activity (molecular function, GO:0004365)
- gap: enables, ISS
